ECM2 (Homo sapiens): relations recorded in MSigDB transcription factor motif sets

ECM2 has its expression controlled by CDX2; EBF2; FOXO4; HLF; IRF1; IRF8; LEF1; NFE2L1; NFIL3.